# liver and biliary system epithelium

Organism: Mus musculus
Source: Alliance of Genome Resources curated wild-type expression
Aspect: anatomical structure

Genes expressed here (4):
- Alb (albumin): (TS22, immunohistochemistry) PMID:15536133
- Clu (clusterin): (TS22, RNA in situ) PMID:8354695; (TS26, RNA in situ) PMID:8354695; 1 more
- Epcam (epithelial cell adhesion molecule): (TS26, immunohistochemistry) PMID:19527784; (TS24, immunohistochemistry) PMID:19527784; 1 more
- Krt19 (keratin 19): (TS26, immunohistochemistry) PMID:19527784; (TS24, immunohistochemistry) PMID:19527784; 1 more

Further genes annotated to more specific terms (6):
Foxa2, Ihh, Muc5b, Sox17, Sox9, Usp48

Identifier: EMAPA:35950
Parent terms: is a epithelium; part of liver and biliary system
Child terms with annotated genes: gallbladder epithelium (6)
